GO term: microtubule minus-end binding
Species: Xenopus tropicalis
Database: Gene Ontology annotations
Description: Binding to the minus end of a microtubule.
Identifier: GO:0051011
Parent terms: is a microtubule binding
Aspect: molecular function
Evidence codes: IBA biological aspect of ancestor

Genes annotated directly: contributes to, IBA (5):
tubgcp3, tubgcp4, tubgcp6, tubgcp5, tubgcp2

Genes annotated directly: enables, IBA (6):
numa1, haus7, haus4, camsap2, camsap3, camsap1
